# Teebi hypertelorism syndrome 1

Organism: Danio rerio
Source: Alliance of Genome Resources disease annotations
Evidence codes: IEA electronic annotation

A Teebi hypertelorism syndrome that has material basis in mutation in heterozygous mutation in the SPECC1L gene on chromosome 22q11.2 or heterozygous deletion at chromosome 22q11.2.

Associated genes (2):
- specc1la (sperm antigen with calponin homology and coiled-coil domains 1-like a): implicated via orthology, IEA based on SPECC1L (Hsa), Specc1l (Mmu)
- specc1lb (sperm antigen with calponin homology and coiled-coil domains 1-like b): implicated via orthology, IEA based on SPECC1L (Hsa), Specc1l (Mmu)

Identifier: DOID:0080698
Synonyms: autosomal dominant Opitz syndrome (ADOS); BBB syndrome; chromosome 22q11.2 deletion syndrome, Opitz phenotype; GBBB2; G SYNDROME; Hypospadias-Dysphagia Syndrome
Parent terms: is a autosomal dominant disease; is a Teebi hypertelorism syndrome
